histone H2A deubiquitinase activity (GO:0140950)
Homo sapiens, miEAA, GO Annotations indirect mature

microRNAs (31):
- hsa-miR-106b-5p
- hsa-miR-1277-5p
- hsa-miR-17-5p
- hsa-miR-182-5p
- hsa-miR-186-5p
- hsa-miR-187-5p
- hsa-miR-190a-3p
- hsa-miR-20a-5p
- hsa-miR-20b-5p
- hsa-miR-30a-5p
- hsa-miR-3163
- hsa-miR-320a-3p
- hsa-miR-324-5p
- hsa-miR-329-3p
- hsa-miR-338-5p
- hsa-miR-342-3p
- hsa-miR-362-3p
- hsa-miR-3680-5p
- hsa-miR-376a-3p
- hsa-miR-376b-3p
- hsa-miR-377-3p
- hsa-miR-4668-3p
- hsa-miR-4705
- hsa-miR-4719
- hsa-miR-4798-3p
- hsa-miR-484
- hsa-miR-5011-5p
- hsa-miR-519d-3p
- hsa-miR-8485
- hsa-miR-93-5p
- hsa-miR-95-5p
